Gene set: modified
Species: Homo sapiens
Database: Harmonizome dataset GeneRIF Biological Term Annotations
Set type: biological term
Association: gene-biological term associations from literature-supported statements describing functions of genes
Measurement: association by literature curation

Genes (479):
ABCA1, ABCB1, ABCC4, ABL1, ACE, ACE2, ACHE, ACTC1, ADAM10, ADAMTS1, ADAMTS13, ADCY7, ADH1B, ADIPOQ, ADRB2, AGO2, AGT, AHSG, AICDA, AKR1C1, AKT1, ALAD, ALB, ALDH2, ANGPT1,
ANGPTL4, ANK2, ANXA5, APOB, APOBEC3A, APOBEC3C, APOBEC3G, APOBEC3H, APOD, APOE, APOM, APP, AR, ARF1, AS3MT, ATF3, ATM, ATXN3, B2M, BAX, BCL10, BCL2, BCL2L1, BDNF, BECN1,
BLM, BMAL1, BRCA1, BRCA2, BST2, CACNA1C, CACNA1H, CASP8, CAT, CCL2, CCL20, CCL3, CCL3L1, CCL5, CCN3, CD14, CD1A, CD209, CD36, CD4, CD46, CD8A, CDH1, CDKN1B, CDKN2A,
CDKN2B-AS1, CDX2, CEBPG, CETP, CGA, CHD1, CHEK2, CHRM1, CHST2, CHTOP, CKB, CKM, CLDN18, CLDN3, CLU, CNTF, COL11A1, COL2A1, COL4A2, COMT, COPS5, CREB1, CRP, CRYAA, CSNK2A1,
CTLA4, CTSS, CX3CL1, CXCL16, CXCL17, CXCR4, CXCR6, CYP11B2, CYP19A1, CYP1A1, CYP1A2, CYP1B1, CYP2C9, CYP2E1, DDX39B, DICER1, DLGAP1, DNASE1, DRD2, DRD4, DSG1, DSG3, E2F1, EEF1A1, EGF,
EGFR, ELN, EML4, EPHX1, EPS8, ERCC1, ERCC2, ERCC5, ESR1, ESR2, ETV4, F3, F7, F8, FADS1, FCER1A, FGA, FHL2, FLG, FLNA, FLT1, FMR1, FOXP3, FSHR, FTO,
G6PD, GAPDH, GDNF, GGT2P, GHRL, GLUD1, GLUL, GNB3, GP1BA, GP6, GPX1, GPX4, GRIN1, GRIN2A, GRIN2B, GRPR, GSTM1, GSTP1, GSTT1, HBB, HDAC1, HERC2, HLA-DQA1, HLA-DQB1, HLA-DRB1,
HLA-G, HMGCR, HMGN2, HPSE, HPSE2, HRH1, HSD11B1, HSF1, HSPA7, HSPB1, HSPD1, HTR1A, HTR1B, HTR2A, HTT, IBSP, IDE, IFNB1, IFNG, IGF1, IGF2, IL10, IL12B, IL12RB1, IL18,
IL18RAP, IL1B, IL1RN, IL2, IL24, IL2RB, IL2RG, IL4R, IL6, INHBA, INPPL1, INS, IRF3, IRF5, ISG15, ITCH, ITGA2B, ITGA5, ITGB1, ITGB3, ITK, ITPR1, JAG1, JAK2, JAZF1,
JUN, KCND3, KCNIP2, KDM4A, KDR, KHDRBS1, KITLG, KLK3, KRT20, KRT5, LEP, LEPR, LGALS7, LGI1, LIPC, LMNA, LPL, LRRFIP2, LTA4H, LTBP4, LY96, MAGEA1, MAOA, MAPT, MARK3,
MDM2, MDM4, MERTK, METTL13, MGAT3, MGAT5, MGMT, MIF, MIR143, MIR145, MIR150, MIR9-1, MIR9-2, MIR9-3, MKI67, MLANA, MMP1, MORF4L1, MPO, MSH2, MSMB, MSR1, MTHFR, MUC1, MUC16,
MUC5AC, MUC6, MYB, MYBPC3, NAGA, NAGLU, NAT1, NAT2, NCF1, NCOA3, NCSTN, NDC80, NEDD8, NEIL1, NFKB1, NLRP1, NME1, NOD1, NOD2, NOS1, NOS3, NOTCH1, NOVA2, NPAS3, NPB,
NPBWR1, NPPB, NPSR1, NQO1, NR1H2, NR1H3, NRAS, NTF3, NTRK3, NUCKS1, OCA2, OGG1, OLIG2, OLR1, OPRM1, OR3A1, ORAI1, PAFAH2, PCLAF, PCNA, PCSK1, PCSK9, PER3, PF4, PGR,
PHLDB2, PIK3R5, PIK3R6, PIN1, PIP5K1A, PITPNM1, PKLR, PLA2G10, PLAT, PLAUR, PLIN2, PMAIP1, POLB, PON1, POPDC1, POU5F1, PPARG, PPARGC1A, PRKCA, PRKCZ, PRKN, PRND, PROS1, PSEN1, PSMC3,
PSMD3, PSMD7, PSME3, PTBP1, PTBP2, PTEN, PTGS2, PTK2, PTPN22, PUDP, RAC2, RASSF1, RB1, REC8, REL, RELA, RET, RICTOR, RIGI, RNASE2, RNASEL, RNF11, RNF8, RNU1-4, RPA2,
RPS3, RPTOR, RUNX1, S100A7, SAFB, SCARB1, SCGB2A2, SCML2, SCN1A, SDC1, SEC24C, SELL, SERPINA1, SFRP1, SHH, SIAH1, SIRT3, SLC1A2, SLC2A9, SLC30A8, SLC6A4, SLCO2A1, SMAD4, SMARCAL1, SNCA,
SNRNP35, SNTG1, SOX10, SOX15, SPARC, SRD5A1, SRF, STAB1, STAT1, STAT3, STK39, SULT1A1, SUMO1, SUMO2, SUMO3, SUOX, SYNPO2, TAPBP, TAT, TCF7L2, TCN2, TESPA1, TF, TG, TGFB1,
TGM2, THBS1, TIMP1, TLR3, TLR4, TLR9, TNF, TNFAIP3, TNFRSF10A, TNFRSF11A, TNFSF10, TNFSF13B, TNNI3, TOPORS, TP53, TP73, TPH1, TPH2, TPI1, TPM1, TRAF6, TRDN, TRK-TTT3-3, TRNT1, TSC22D3,
TSLP, TSPYL2, TTR, TUBB1, TUBB2B, TUBB4B, TYMS, UBD, UBE2I, UCHL1, UGT1A8, UGT1A9, UGT2B15, UMOD, VASP, VDR, VEGFA, VIM, VKORC1, VWF, WFDC2, WT1, XIAP, XRCC1, XRCC5,
YAP1, YWHAZ, ZEB1, ZNF462
